microRNA set: GO0001702 gastrulation with mouth forming second
Species: Rattus norvegicus
Database: miEAA, miRWalk GO mature

microRNAs (10):
- rno-miR-30e-5p
- rno-miR-30a-5p
- rno-miR-29a-3p
- rno-miR-30b-5p
- rno-miR-146a-5p
- rno-miR-30c-5p
- rno-miR-130a-3p
- rno-miR-1-3p
- rno-miR-382-5p
- rno-miR-290
